long QT syndrome 13
Caenorhabditis elegans, Alliance of Genome Resources disease annotations

A long QT syndrome that has material basis in dominant inheritance of mutation in the KCNJ5 gene on chromosome 11q24.3.

Identifier: DOID:0110654
Synonyms: LQT13
Parent terms: is a autosomal dominant disease; is a long QT syndrome
Evidence codes: IEA electronic annotation

Associated genes (3):
- irk-1 (Inward rectifier potassium channel irk-1): implicated via orthology, IEA based on KCNJ5 (Hsa)
- irk-2 (Inward rectifier potassium channel irk-1): implicated via orthology, IEA based on KCNJ5 (Hsa)
- irk-3 (IRK_C domain-containing protein;Inward rectifier potassium channel C-terminal domain-containing protein): implicated via orthology, IEA based on KCNJ5 (Hsa)
